Gene list: olefinic compound biosynthetic process
Species: Homo sapiens
Database: Harmonizome dataset GO Biological Process Annotations 2025
Link: http://amigo.geneontology.org/amigo/term/GO:0120255
Set type: biological process
Association: gene-biological process associations from curated gene annotations
Measurement: association by literature curation

Genes (9):
CACNA1H, SRD5A2, SYCP2, HSD17B1, CYP11B2, CYP11B1, LHB, AKR1C3, FSHB
